Organism: Mus musculus
Source: Enrichr library miRTarBase 2017
Set type: experimentally supported targets of a microRNA
Resource: http://mirtarbase.mbc.nctu.edu.tw/

Genes (14):
- Abca5 (ATP-binding cassette, sub-family A member 5)
- Arb2a (ARB2 cotranscriptional regulator A)
- Cpox (coproporphyrinogen oxidase)
- Ddx27 (DEAD box helicase 27)
- Epas1 (endothelial PAS domain protein 1)
- Gpr180 (G protein-coupled receptor 180)
- Itga9 (integrin alpha 9)
- Ncan (neurocan)
- Nsg2 (neuron specific gene family member 2)
- Nucleolin (nucleolin multifunctional protein)
- Pm20d2 (peptidase M20 domain containing 2)
- Prpf31 (pre-mRNA processing factor 31)
- Shisal1 (shisa like 1)
- Zic4 (zinc finger protein of the cerebellum 4)

Gene list: mmu-miR-5120
